# AS4

Organism: Caenorhabditis elegans
Source: WormBase anatomy annotations

Ventral cord motor neuron, innervates dorsal muscles, no ventral counterpart

Genes expressed here (12):
- unc-53 (Adapter protein unc-53;Calponin-homology (CH) domain-containing protein): WBPaper00005353 | enriched, WBPaper00061651
- unc-62 (Homeobox protein unc-62): WBPaper00060123 | enriched, WBPaper00061651
- ace-2 (Carboxylic ester hydrolase): WBPaper00049020
- unc-17 (Vesicular acetylcholine transporter unc-17): WBPaper00049020 | enriched, WBPaper00061651
- unc-55 (Nuclear hormone receptor unc-55): WBPaper00041941
- cho-1 (High-affinity choline transporter 1): WBPaper00049020 | enriched, WBPaper00061651
- lin-39 (Homeobox protein lin-39): WBPaper00059042; WBPaper00060123; WBPaper00062521 | enriched, WBPaper00061651; WBPaper00066550
- coq-8 (Atypical kinase coq-8, mitochondrial): WBPaper00027036
- unc-8 (Degenerin unc-8): WBPaper00060815
- unc-3 (Transcription factor unc-3): WBPaper00059042 | enriched, WBPaper00061651
- exc-7 (RRM domain-containing protein): WBPaper00003609 | enriched, WBPaper00061651
- lin-41 (Protein lin-41): WBPaper00061922

Genes expressed here: WBPaper00060123 (21):
ceh-100, ceh-13, ceh-18, ceh-20, ceh-21, ceh-30, ceh-38, ceh-39, ceh-41, ceh-44, ceh-48, ceh-58, ceh-74, ceh-82, ceh-88, ceh-89, mab-5, nsy-7, unc-4, zag-1, zfh-2

Genes expressed here: enriched, WBPaper00061651 (69):
acr-14, acs-2, twk-7, tba-1, his-24, sng-1, lfi-1, F38B6.6, K09F6.10, F13E9.11, hecw-1, nlp-21, Y53F4B.45, K09F6.13, rrn-3.1, sup-1, F57A8.1, T10B5.4, hil-2, twk-43, C08G9.1, unc-77, W05E10.5, lron-14, cmd-1,
lep-5, odr-2, F46C5.2, spc-1, ND6, tpan-1, oig-5, F47D12.3, nlr-1, cle-1, npr-2, twk-13, lntl-1, K07C11.7, gpd-2, lin-42, ZK742.6, unc-70, eat-6, zyx-1, frm-1, tbb-2, mig-1, rol-6, his-62,
twk-30, sax-7, F22F1.2, elt-1, unc-80, unc-44, K09F6.9, ZK757.2, F28E10.1, madd-4, cpna-5, rab-3, C26D10.6, snt-1, K09E4.4, nssp-78, nlp-9, acr-2, mab-9

Genes expressed here: enriched, WBPaper00061651; WBPaper00066550 (10):
rplp-0, C13A2.12, zzz-1, tsp-7, linc-25, aqp-2, gbb-2, F43C9.2, F53F8.6, unc-54

Genes expressed here: enriched, WBPaper00066550 (58):
- glb-7 (Globin domain-containing protein)
- acr-18 (AcetylCholine Receptor)
- F08F3.1 (uncharacterized protein)
- tsp-9 (Tetraspanin)
- W10C4.1 (G-protein coupled receptors family 1 profile domain-containing protein)
- twk-48 (Potassium channel domain-containing protein)
- unc-64 (Syntaxin-1A homolog)
- gei-3 (HMG box domain-containing protein)
- Y40C5A.4 (G-protein coupled receptors family 1 profile domain-containing protein;GP-PDE domain-containing protein)
- F42C5.9 (PH domain-containing protein)
- dct-1 (NIP3 homolog)
- linc-7 (ncRNA)
- pxn-1 (Peroxidasin homolog pxn-1)
- nssp-16 (Neuropeptide-Like Protein)
- M7.8 (aralkylamine N-acetyltransferase)
- twk-40 (Potassium channel domain-containing protein)
- hot-6 (Protein quiver)
- rps-23 (Small ribosomal subunit protein uS12)
- K03H6.5 (G-protein coupled receptors family 1 profile domain-containing protein)
- H14E04.2 (Winged helix-turn-helix domain-containing protein)
- C09G1.4 (uncharacterized protein)
- zig-8 (Zwei Ig domain protein zig-8)
- rps-19 (Small ribosomal subunit protein eS19)
- dbl-1 (Protein dbl-1)
- egl-23 (Potassium channel domain-containing protein)
- pab-1 (Polyadenylate-binding protein)
- rfc-1 (Replication factor C subunit 1)
- kcnl-2 (Calmodulin-binding domain-containing protein)
- unc-68 (Ryanodine receptor)
- pmp-3 (ATP-binding cassette sub-family D member 4)
- fmil-1 (GAIN-B domain-containing protein)
- rpl-13 (Large ribosomal subunit protein eL13)
- Y72A10A.1 (F-box domain-containing protein;F-box/FBD/LRR-repeat protein;FBD domain-containing protein)
- pha-1 (F-box domain-containing protein;FTH domain-containing protein)
- ccb-2 (SH3 domain-containing protein)
- twk-39 (Potassium channel domain-containing protein)
- F08G5.3 (BMERB domain-containing protein;Mnd1 domain-containing protein)
- F11D5.1 (PH domain-containing protein;uncharacterized protein)
- soem-1 (Protein soem-1)
- nosr-1 (BZIP domain-containing protein)
- nssp-19 (Neuropeptide-Like Protein)
- ZC155.2 (Histone H2A/H2B/H3 domain-containing protein)
- unc-31 (Calcium-dependent secretion activator)
- dhs-17 (Retinol dehydrogenase 14)
- F35A5.8 (BAR domain-containing protein;SH3 domain-containing GRB2-like protein B1)
- glb-2 (GLOBIN domain-containing protein)
- ben-1 (Tubulin beta chain)
- Y48A6C.4 (Pre-rRNA-processing protein Ipi1 N-terminal domain-containing protein)
- F08G5.19 (ncRNA)
- F08D12.12 (RING-type domain-containing protein)
- T19C3.3 (uncharacterized protein)
- mdt-26 (TFIIS N-terminal domain-containing protein)
- rpl-36A (Large ribosomal subunit protein eL42)
- cutl-19 (Cuticlin-like protein 19)
- acc-1 (Acetylcholine-gated chloride channel subunit acc-1;Ligand-gated ion channel 50)
- F54E4.3 (DUF19 domain-containing protein)
- vha-13 (V-type proton ATPase catalytic subunit A)
- arrd-22 (Arrestin C-terminal-like domain-containing protein)

Identifier: WBbt:0003912
Parent terms: is a ventral cord neuron; is a AS neuron
